GO term: maintenance of location
Species: Caenorhabditis elegans
Database: Gene Ontology annotations
Description: Any process in which a cell, substance or cellular entity, such as a protein complex or organelle, is maintained in a location and prevented from moving elsewhere.
Identifier: GO:0051235
Synonyms: maintenance of localization
Parent terms: is a localization
Child terms with annotated genes: maintenance of protein location (13); maintenance of location in cell (20)
Aspect: biological process
Evidence codes: IEA electronic annotation

Genes annotated directly (1):
- dhc-1 (Dynein heavy chain, cytoplasmic): involved in, IEA

Further genes annotated to more specific terms (21):
atx-2 C54G6.2 daf-16 erd-2.1 erd-2.2 F48E8.4 ftt-2 klp-7 lis-1 math-33 pam-1 par-5 rer-1 sas-4 sir-2.1 sma-6 sorb-1 tbg-1 tfg-1 unc-130 Y105E8A.2
